protein disulfide isomerase activity (GO:0003756)
Mus musculus, miEAA, GO Annotations indirect mature

microRNAs (13):
mmu-miR-148b-3p, mmu-miR-1894-5p, mmu-miR-148a-3p, mmu-miR-340-5p, mmu-miR-362-5p, mmu-miR-362-3p, mmu-miR-677-5p, mmu-miR-181a-5p, mmu-miR-15a-5p, mmu-miR-329-3p, mmu-miR-758-3p, mmu-miR-152-3p, mmu-miR-1960
